# AAG codon-amino acid adaptor activity

Organism: Drosophila melanogaster
Source: Gene Ontology annotations
Aspect: molecular function
Evidence codes: ISM sequence model

A triplet codon-amino acid adaptor activity that recognizes an AAG codon.

Genes annotated directly (14):
- tRNA:Lys-CTT-1-4 (transfer RNA:Lysine-CTT 1-4): enables, ISM PMID:26673694
- tRNA:Lys-CTT-1-11 (transfer RNA:Lysine-CTT 1-11): enables, ISM PMID:26673694
- mt:tRNA:Lys-CTT (mitochondrial transfer RNA:Lysine-CTT): enables, ISM PMID:18957446
- tRNA:Lys-CTT-1-12 (transfer RNA:Lysine-CTT 1-12): enables, ISM PMID:26673694
- tRNA:Lys-CTT-1-1 (transfer RNA:Lysine-CTT 1-1): enables, ISM PMID:26673694
- tRNA:Lys-CTT-1-9 (transfer RNA:Lysine-CTT 1-9): enables, ISM PMID:26673694
- tRNA:Lys-CTT-1-7 (transfer RNA:Lysine-CTT 1-7): enables, ISM PMID:26673694
- tRNA:Lys-CTT-1-13 (transfer RNA:Lysine-CTT 1-13): enables, ISM PMID:26673694
- tRNA:Lys-CTT-1-5 (transfer RNA:Lysine-CTT 1-5): enables, ISM PMID:26673694
- tRNA:Lys-CTT-1-10 (transfer RNA:Lysine-CTT 1-10): enables, ISM PMID:26673694
- tRNA:Lys-CTT-1-8 (transfer RNA:Lysine-CTT 1-8): enables, ISM PMID:26673694
- tRNA:Lys-CTT-1-6 (transfer RNA:Lysine-CTT 1-6): enables, ISM PMID:26673694
- tRNA:Lys-CTT-1-3 (transfer RNA:Lysine-CTT 1-3): enables, ISM PMID:26673694
- tRNA:Lys-CTT-1-2 (transfer RNA:Lysine-CTT 1-2): enables, ISM PMID:26673694

Identifier: GO:0033444
Parent terms: is a triplet codon-amino acid adaptor activity
